Organism: Macaca mulatta
Source: Gene Ontology annotations
Aspect: molecular function
Evidence codes: IBA biological aspect of ancestor; IEA electronic annotation

Genes annotated directly (3):
- HOOK3 (hook microtubule tethering protein 3): enables, IEA
- FNTB: enables, IEA | contributes to, IEA; IBA
- FNTA: enables, IEA

GO term: protein farnesyltransferase activity
Catalysis of the reaction: L-cysteinyl-[protein] + (2E,6E)-farnesyl diphosphate = S-(2E,6E)-farnesyl-L-cysteinyl-[protein] + diphosphate.
Identifier: GO:0004660
Synonyms: protein-cysteine farnesyltransferase activity
Parent terms: is a protein prenyltransferase activity
